# regulation of immune system process

Organism: Rattus norvegicus
Source: Gene Ontology annotations
Aspect: biological process
Further genes annotated only to more specific terms: 1651
Evidence codes: IBA biological aspect of ancestor; IEA electronic annotation; ISO sequence orthology

Any process that modulates the frequency, rate, or extent of an immune system process.

Genes annotated directly (3):
- Ggt1 (gamma-glutamyltransferase 1): involved in, IBA; IEA; ISO
- Pip (prolactin induced protein): acts upstream of or within, ISO | involved in, IBA
- Siae (sialic acid acetylesterase): involved in, ISO

Genes annotated directly: involved in, IBA (22):
- Sval1 (seminal vesicle antigen-like 1)
- Patz1 (POZ (BTB) and AT hook containing zinc finger 1)
- Zbtb37 (zinc finger and BTB domain containing 37)
- Zbtb24 (zinc finger and BTB domain containing 24)
- Zbtb33 (zinc finger and BTB domain containing 33)
- Zbtb2 (zinc finger and BTB domain containing 2)
- Zbtb6 (zinc finger and BTB domain containing 6)
- Psgb1 (pregnancy-specific beta 1-glycoprotein)
- Zbtb17 (zinc finger and BTB domain containing 17)
- Zfp3 (zinc finger protein 3)
- Hic2 (HIC ZBTB transcriptional repressor 2)
- Sval2 (seminal vesicle antigen-like 2)
- Zbtb14 (zinc finger and BTB domain containing 14)
- Zfp619l1 (zinc finger protein 619 like 1)
- Ceacam1 (CEA cell adhesion molecule 1)
- Zfp358 (zinc finger protein 358)
- Cd200r1 (CD200 receptor 1)
- Ceacam20 (CEA cell adhesion molecule 20)
- Zfp865 (zinc finger protein 865)
- Cd200r1l (CD200 receptor 1-like)
- Bcl6 (BCL6, transcription repressor)
- Zbtb45 (zinc finger and BTB domain containing 45)

Genes annotated directly: involved in, IEA (17):
Rab7b, Crk, Crkl, Isg15, Dnaja3, Fcgr2a, Tlr3, Ncr3lg1, Fcgr2al1, LOC134481532, Cd40lg, Orm1, Fcgr2b, Bank1, Thy1, Dusp10, Il2ra

Identifier: GO:0002682
Parent terms: is a regulation of biological process
Regulates: regulates immune system process
Child terms with annotated genes: regulation of antigen processing and presentation (23); regulation of tolerance induction (22); negative regulation of immune system process (592); positive regulation of immune system process (1064); regulation of leukocyte migration (250); regulation of leukocyte activation (588); regulation of immune effector process (433); regulation of mature B cell apoptotic process (5); regulation of mast cell apoptotic process (5); regulation of neutrophil apoptotic process (10); regulation of immune response (1032); regulation of activation-induced cell death of T cells (7); regulation of activated T cell autonomous cell death (1); regulation of hemopoiesis (439)
